Organism: Macaca mulatta
Source: Gene Ontology annotations
Aspect: cellular component
Evidence codes: IEA electronic annotation

Genes annotated directly (2):
- PHB1: part of, IEA
- PHB2: part of, IEA

GO term: mitochondrial prohibitin complex
A complex composed of two proteins, prohibitin 1 and prohibitin 2 (PHB1/PHB-1 and PHB2/PHB-2) that is highly conserved amongst eukaryotes and associated with the inner mitochondrial membrane. The mitochondrial prohibitin complex is a macromolecular supercomplex composed of repeating heterodimeric subunits of PHB1 and PHB2. The mitochondrial prohibitin complex plays a role in a number of biological processes, including mitochondrial biogenesis and function, development, replicative senescence, and cell death.
Identifier: GO:0035632
Synonyms: mitochondrial inner membrane prohibitin complex
Parent terms: is a inner mitochondrial membrane protein complex
